Organism: Homo sapiens
Source: miEAA, miRTarBase mature

microRNAs (3):
hsa-miR-3619-5p, hsa-miR-887-3p, hsa-miR-203a-3p

microRNA set: PLD2
